Organism: Homo sapiens
Source: DGIdb

Targets (32):
- ABL1 (ABL proto-oncogene 1, non-receptor tyrosine kinase): DTC
- ALK (ALK receptor tyrosine kinase): DTC
- AURKA (aurora kinase A): DTC
- AURKB (aurora kinase B): DTC
- CAMK1D (calcium/calmodulin dependent protein kinase ID): DTC
- CAMK2A (calcium/calmodulin dependent protein kinase II alpha): DTC
- CDK7 (cyclin dependent kinase 7): DTC
- CDK8 (cyclin dependent kinase 8): DTC
- CDK9 (cyclin dependent kinase 9): DTC
- CLK4 (CDC like kinase 4): DTC
- CSF1R (colony stimulating factor 1 receptor): DTC
- FGFR1 (fibroblast growth factor receptor 1): DTC
- FYN (FYN proto-oncogene, Src family tyrosine kinase): DTC
- GSK3A (glycogen synthase kinase 3 alpha): DTC
- GSK3B (glycogen synthase kinase 3 beta): DTC
- IGF1R (insulin like growth factor 1 receptor): DTC
- JAK2 (Janus kinase 2): DTC
- KDR (kinase insert domain receptor): DTC
- LCK (LCK proto-oncogene, Src family tyrosine kinase): DTC
- LIMK1 (LIM domain kinase 1): DTC
- MAP2K1 (mitogen-activated protein kinase kinase 1): DTC
- MAP2K2 (mitogen-activated protein kinase kinase 2): DTC
- MET (MET proto-oncogene, receptor tyrosine kinase): DTC
- NTRK1 (neurotrophic receptor tyrosine kinase 1): DTC
- NTRK2 (neurotrophic receptor tyrosine kinase 2): DTC
- PDGFRB (platelet derived growth factor receptor beta): DTC
- PIM1 (Pim-1 proto-oncogene, serine/threonine kinase): DTC
- PRKACA (protein kinase cAMP-activated catalytic subunit alpha): DTC
- PRKCQ (protein kinase C theta): DTC
- RET (ret proto-oncogene): DTC
- ROCK1 (Rho associated coiled-coil containing protein kinase 1): DTC
- TYRO3 (TYRO3 protein tyrosine kinase): DTC

Compound: TCMDC-125758
